Organism: Caenorhabditis elegans
Source: WormEnrichr library InterPro Domains 2019
Set type: genes whose proteins contain a domain or belong to a family

Genes (34):
- gcy-4 (Receptor-type guanylate cyclase gcy-4)
- gcy-6 (Receptor-type guanylate cyclase gcy-6)
- odr-1 (guanylate cyclase)
- daf-11 (Receptor-type guanylate cyclase daf-11;guanylate cyclase)
- gcy-32 (Soluble guanylate cyclase gcy-32)
- gcy-7 (Guanylate cyclase;Receptor-type guanylate cyclase gcy-7)
- gcy-35 (Guanylate cyclase domain-containing protein;Soluble guanylate cyclase gcy-35)
- gcy-20 (Receptor-type guanylate cyclase gcy-20)
- gcy-28 (Receptor-type guanylate cyclase gcy-28)
- gcy-17 (Receptor-type guanylate cyclase gcy-17)
- gcy-15 (Receptor-type guanylate cyclase gcy-15)
- gcy-34 (Soluble guanylate cyclase gcy-34)
- gcy-33 (Soluble guanylate cyclase gcy-33;guanylate cyclase)
- gcy-8 (Receptor-type guanylate cyclase gcy-8)
- gcy-37 (Soluble guanylate cyclase gcy-37)
- gcy-27 (Receptor-type guanylate cyclase gcy-27)
- gcy-5 (Receptor-type guanylate cyclase gcy-5)
- gcy-12 (Receptor-type guanylate cyclase gcy-12)
- gcy-29 (Receptor-type guanylate cyclase gcy-29)
- gcy-1 (Receptor-type guanylate cyclase gcy-1)
- gcy-21 (Receptor-type guanylate cyclase gcy-21)
- gcy-23 (Receptor-type guanylate cyclase gcy-23)
- gcy-31 (Soluble guanylate cyclase gcy-31;guanylate cyclase)
- gcy-2 (pseudo)
- gcy-9 (Receptor-type guanylate cyclase gcy-9)
- gcy-36 (Soluble guanylate cyclase gcy-36)
- gcy-25 (Receptor-type guanylate cyclase gcy-25)
- gcy-19 (Guanylate cyclase)
- gcy-13 (Receptor-type guanylate cyclase gcy-13)
- gcy-11 (Receptor-type guanylate cyclase gcy-11)
- gcy-14 (Receptor-type guanylate cyclase gcy-14)
- gcy-3 (Guanylate cyclase;Receptor-type guanylate cyclase gcy-3)
- gcy-18 (Receptor-type guanylate cyclase gcy-18)
- gcy-22 (Receptor-type guanylate cyclase gcy-22)

Gene list: Adenylyl cyclase class-3/4/guanylyl cyclase
